Organism: Saccharomyces cerevisiae S288C
Source: Gene Ontology annotations
Aspect: cellular component
Evidence codes: IEA electronic annotation; IPI physical interaction

Genes annotated directly (4):
- PPH3 (phosphoprotein phosphatase PP4 catalytic subunit PPH3): part of, IEA
- SAP155 (Sap155p): part of, IPI PMID:19749176
- SAP190 (Sap190p): part of, IPI PMID:19749176
- SIT4: part of, IPI PMID:19749176; IEA

Further genes annotated to more specific terms (29):
- PIG1 (protein phosphatase regulator PIG1)
- FIN1 (Fin1p)
- RRD1 (peptidylprolyl isomerase RRD1)
- SPO7 (Nem1-Spo7 phosphatase regulatory subunit SPO7)
- BUD14 (protein phosphatase regulator BUD14)
- BNI4 (Bni4p)
- RRD2 (peptidylprolyl isomerase RRD2)
- PPH22 (phosphoprotein phosphatase 2A catalytic subunit PPH22)
- CNA1 (calcineurin catalytic subunit A)
- CMP2 (calcineurin catalytic subunit A)
- PSY4 (Psy4p)
- REG2 (protein phosphatase regulator REG2)
- YPI1 (type 1 protein phosphatase-activating protein YPI1)
- PPH21 (phosphoprotein phosphatase 2A catalytic subunit PPH21)
- CNB1 (calcineurin regulatory subunit B)
- REG1 (protein phosphatase regulator REG1)
- TPD3 (protein phosphatase 2A structural subunit TPD3)
- SDS22 (type 1 protein phosphatase-activating protein SDS22)
- PIG2 (putative protein phosphatase regulator PIG2)
- GLC7
- PSY2 (Psy2p)
- TAP42 (Tap42p)
- CDC55 (protein phosphatase 2A regulatory subunit CDC55)
- GIP1 (protein phosphatase regulator GIP1)
- GAC1 (protein phosphatase regulator GAC1)
- NEM1 (Nem1-Spo7 phosphatase catalytic subunit NEM1)
- CSS1 (Css1p)
- GIP2 (Gip2p)
- RTS1 (protein phosphatase 2A regulatory subunit RTS1)

GO term: protein serine/threonine phosphatase complex
A complex, normally consisting of a catalytic and a regulatory subunit, which catalyzes the removal of a phosphate group from a serine or threonine residue of a protein.
Identifier: GO:0008287
Parent terms: is a phosphatase complex
Child terms with annotated genes: protein phosphatase type 2A complex (9); protein phosphatase type 1 complex (14); calcineurin complex (3); protein phosphatase 4 complex (3); Nem1-Spo7 phosphatase complex (2)
